Organism: Danio rerio
Source: ZFIN single-gene phenotypes, by affected structure or process
Aspect: biological process

Genes whose perturbation gives this phenotype (15):
- mrrf (mitochondrial ribosome recycling factor): (disrupted) mrrf<el639/el639> ZDB-PUB-170715-7
- vim (vimentin): (decreased process quality) AB + CRISPR1-vim ZDB-PUB-180118-5; (process quality) AB + MO2-vim ZDB-PUB-180118-5
- unm_t31000: (delayed) unm_t31000<t31000> (TU) ZDB-PUB-060606-1
- mmp13a.1 (matrix metallopeptidase 13a, tandem duplicate 1): (decreased occurrence) WT + MO3-mmp13a.1 ZDB-PUB-190906-4
- gja1b (gap junction protein alpha 1b): (hypotrophic growth) gja1b<b123/b123> (C32) ZDB-PUB-080415-14; (disrupted) gja1b<b123/b123> (C32) ZDB-PUB-080415-14; (hypotrophic growth) C32 + MO2-gja1b ZDB-PUB-080415-14; 1 more
- smarca4a (SWI/SNF related BAF chromatin remodeling complex subunit ATPase 4a): (disrupted) smarca4a<a8/a8> ZDB-PUB-081029-13
- acvr1ba (activin A receptor type 1Ba): (disrupted) WT + MO1-acvr1ba ZDB-PUB-070813-15
- hspa9 (heat shock protein family A (Hsp70) member 9): (disrupted) hspa9<hi3366Tg/hi3366Tg> ZDB-PUB-081029-13
- serpinh1b (serpin peptidase inhibitor, clade H (heat shock protein 47), member 1b): (decreased efficacy) WT + MO1-serpinh1b ZDB-PUB-150624-1; (decreased process quality) WT + MO1-serpinh1b ZDB-PUB-150624-1
- nrg1 (neuregulin 1): (decreased occurrence) WT + MO1-nrg1 ZDB-PUB-100706-1
- erbb2 (erb-b2 receptor tyrosine kinase 2): (arrested) erbb2<t20604/t20604> (AB) ZDB-PUB-100706-1
- med14 (mediator complex subunit 14): (arrested) med14<m628/m628> ZDB-PUB-150317-4
- erbb3b (erb-b2 receptor tyrosine kinase 3b): (decreased occurrence) erbb3b<t21411/t21411> (AB) ZDB-PUB-100706-1; (arrested) erbb3b<t20458/t20458> (AB) ZDB-PUB-100706-1
- lepr (leptin receptor): (decreased rate) lepr<sa1508/sa1508> ZDB-PUB-160224-3
- inhbaa (inhibin subunit beta Aa): (disrupted) WT + MO1-inhbaa ZDB-PUB-070813-15

Phenotype: fin regeneration
The regrowth of fin tissue following its loss or destruction.
Identifier: GO:0031101
Parent terms: is a tissue regeneration
